positive regulation of cation transmembrane transport
Mus musculus, miEAA, miRPathDB GO Biological process mature

microRNAs (3):
mmu-miR-151-5p, mmu-miR-16-5p, mmu-miR-1912-3p
